GO term: chaperonin-containing T-complex
Species: Rattus norvegicus
Database: Gene Ontology annotations
Description: A multisubunit ring-shaped complex that mediates protein folding in the cytosol without a cofactor.
Identifier: GO:0005832
Synonyms: CCT particle; TriC
Parent terms: is a protein folding chaperone complex; part of cytosol
Aspect: cellular component
Evidence codes: IBA biological aspect of ancestor; IEA electronic annotation; ISO sequence orthology; ISS sequence or structural similarity

Genes annotated directly (10):
- Cct2 (chaperonin containing TCP1 subunit 2): part of, IEA; ISS; IBA; ISO
- Cct3 (chaperonin containing TCP1 subunit 3): part of, ISS; IBA; IEA; ISO
- Cct4 (chaperonin containing TCP1 subunit 4): part of, ISS; IBA; IEA; ISO
- Cct5 (chaperonin containing TCP1 subunit 5): part of, ISS; IBA; IEA; ISO
- Cct6a (chaperonin containing TCP1 subunit 6A): part of, IEA; ISO
- Cct6b (chaperonin containing TCP1 subunit 6B): part of, IEA; ISO
- Cct7 (chaperonin containing TCP1 subunit 7): part of, IBA; IEA; ISO
- Cct8 (chaperonin containing TCP1 subunit 8): part of, IBA; IEA; ISO
- Cct8l2 (chaperonin containing TCP1 subunit 8 like 2): part of, IBA
- Tcp1 (t-complex 1): part of, ISS; IBA; ISO
